Compound: Kinome_463
Species: Homo sapiens
Database: DSigDB
Evidence: kinase inhibitor profiling, Roche panel

Targets (8):
- AURKB (aurora kinase B): Ki 2.51189 nM
- AXL (AXL receptor tyrosine kinase): Ki 3.16228 nM
- CSF1R (colony stimulating factor 1 receptor): Ki 5.01187 nM
- FLT1 (fms related receptor tyrosine kinase 1): Ki 0.398107 nM
- FLT3 (fms related receptor tyrosine kinase 3): Ki 2.51189 nM
- FLT4 (fms related receptor tyrosine kinase 4): Ki 5.01187 nM
- KDR (kinase insert domain receptor): Ki 7.94328 nM
- MAP4K5 (mitogen-activated protein kinase kinase kinase kinase 5): Ki 6.30957 nM
